Phenotype: abnormal filiform papillae morphology
Species: Mus musculus
Database: Mouse Genome Informatics, Mammalian Phenotype annotations of single-gene genotypes
Description: any structural anomaly of the keratinized projections on the dorsal surface of the tongue
Identifier: MP:0000763
Parent terms: is a abnormal tongue epithelium morphology

Genes whose perturbation gives this phenotype (7):
- Egfr (epidermal growth factor receptor): Egfr<tm1Mag>/Egfr<tm1Mag> PMID:7618084
- Hoxc13 (homeobox C13): Hoxc13<tm1Mrc>/Hoxc13<tm1Mrc> PMID:9420327; Hoxc13<tm2Mrc>/Hoxc13<tm2Mrc> PMID:9420327; Hoxc13<tm3Mrc>/Hoxc13<tm3Mrc> PMID:9789037; 1 more
- Krt16 (keratin 16): Krt16<tm1(KOMP)Vlcg>/Krt16<tm1(KOMP)Vlcg> PMID:22336941
- Krt36 (keratin 36): Krt36<tm1Hpt>/Krt36<tm1Hpt>
- Krt6a (keratin 6A): Krt6a/Krt6b<tm1Cou>/Krt6a/Krt6b<tm1Cou> PMID:10953016
- Krt6b (keratin 6B): Krt6a/Krt6b<tm1Cou>/Krt6a/Krt6b<tm1Cou> PMID:10953016
- Wnt10a (WNT family member 10A): Wnt10a<tm1.1Smr>/Wnt10a<tm1.1Smr> PMID:28589954
